GO term: uroporphyrinogen III biosynthetic process
Species: Dictyostelium discoideum
Database: Gene Ontology annotations
Description: The chemical reactions and pathways resulting in the formation of uroporphyrinogen III.
Identifier: GO:0006780
Synonyms: uroporphyrinogen III anabolism; uroporphyrinogen III biosynthesis; uroporphyrinogen III formation; uroporphyrinogen III synthesis
Parent terms: is a porphyrin-containing compound biosynthetic process; is a carboxylic acid biosynthetic process; is a uroporphyrinogen III metabolic process
Aspect: biological process
Evidence codes: IBA biological aspect of ancestor

Genes annotated directly (1):
- hemD (hypothetical protein): involved in, IBA
